LIN28B K562
Homo sapiens, ENCODE eCLIP, as collected in the RBP Gene Set Collection v1.0

Content: genes whose RNA carries reproducible eCLIP peaks of the protein in the named cell line

Bound RNAs (2965):
PPM1D EIF4A1 CTNNB1 DAP BCOR CNOT3 RPL24 S100A11 SMARCA5 AGO2 JPT2 ANXA7 MIIP ARHGEF19 SSU72 VARS1 FUT1 YARS1 CCT3 BLVRA RPS11 VAMP8 ATP5F1E NFAT5 EIF3A
RAD21 GGA2 ANP32A MTPN CAVIN1 CROCCP2 NIP7 GTF3C1 ABHD14A-ACY1 MAP1B MPZL1 SLC8B1 UXT CTTN LARS2 DEK SPEN KIF13A KANSL1 RPL21 ACBD3 CREG1 FASN ARAF CHMP4B
MTHFD1L RPIA CD63 CALR SLTM PTGER3 STK40 CCDC91 RPS29 SUN2 CRK NDUFC2-KCTD14 GPN3 DNMT3B SLC25A39 GTF3C4 SCAF11 H2AC6 BRCA1 MDN1 LPIN2 STIP1 CUEDC2 GNB1L SLC38A2
PCK2 ATP13A2 KLF13 TMBIM1 POLR1D MAP2K1 ANK1 NMI HIRA ACY1 GNL1 RHOA MTHFS CD55 KPNA4 MYH10 FUNDC2 MME STX17 TET3 COX5A ZBTB39 PPP2CB RBPJ MAD2L1
NAA15 ARF4 SSR1 ACTMAP EIF3L USP14 FAM13B BCAP31 GCN1 SLC25A3 PPP4R1 LCP1 PPM1B HMGCS1 SLC12A7 GNB1 XPO7 CDS2 LYPLA1 PSME4 METTL13 FBXO7 TMED9 KIAA0319L PODXL2
LGALS1 PLOD3 TAX1BP3 NAGK VPS13C IGFL2-AS1 ARVCF RBM12 CNOT4 MAFG ADAM15 VWDE DHX16 HNRNPU CYBRD1 SRP54 BRMS1 TXNDC5 ANO6 YBX3 IFT20 MMS22L CLTA CIB2 STK4
COPG2 ACLY SIAE CCT4 PRDX5 ZC3H15 RAP2B UBE2E1 ST20-MTHFS ZBTB41 PLEKHA8 RMND5A PURB FKBP5 GHITM CERT1 PCBP2 XRN2 MCM6 EI24 WBP2 POLR1A CTBP1 SFPQ MIR17HG
ARIH1 NDUFB3 NCOA3 SRSF3 SCARB2 REPIN1 ZNF775 RPL5 MIRLET7D OAF PITPNM1 PCLAF REX1BD PPP1R11 SSBP2 CMBL HEATR1 COPS8 PGK1 FBXL20 RAB11A C6orf89 PHF3 RPS12 EPRS1
TARDBP PGRMC1 CSNK1A1 CCDC90B HPS4 PPP1R15A SERP1 SHCBP1 CAT YWHAE ACSS2 PABPC1L NCKAP1 MAD2L1BP MXRA7 VMP1 RPS20 EHMT2 CDK6 TMEM9 ZDHHC18 AHCYL1 TXLNG TBC1D3P1-DHX40P1 STEAP1B
CENPX NUP93 NUP58 DNMT1 GSPT1 EXOSC7 TENT5C PITPNB ZBED10P XPOT ALAS2 TFPI POLR3A SNRPD1 SEC24A ARID1B NAE1 TBP CIT CMTR1 IFI35 RPL18A EIF4A3 WDR6 ETNK1
ARF6 JARID2 DCP2 ERP29 GDF15 NKAPD1 ATP5MK NDUFAB1 RAD1 SNW1 CLIC2 TDRKH NAGA APOC1 PCNP KIF3B RPL36AP37 ZC3H11A TOP1 PKLR CDC23 RNF141 ATF5 HAX1 PTPN1
MINDY3 MSMO1 ARPC1B PYCR1 RPL23A RNH1 HSPA4 RB1CC1 SEC13 NUP160 ZNF701 NR1H2 MIRLET7G NR2F6 HSD17B4 ST3GAL4 TTC33 NEDD1 ATP6V1E1 CDC25B SNX9 ASS1 YTHDF1 PTPRC BUB1
PCF11 CIAO2B SART1 EMP3 BLTP3A GOLGA4 SRF MEF2D TAF1D AK3 TANGO2 PITHD1 TFRC MACF1 MKRN1 PDCD6IP CHST11 LAPTM5 KIAA0232 ACBD6 SLC35D2 CSTF2T DPH5 COMTD1 ATP5MJ
YIF1A DMAC2 CTDSP2 MLLT10 HDGF ARG2 ARL6IP1 FTX WARS1 IMMT RAP1A FOXJ3 AMBRA1 TTC8 CNOT11 NMD3 NCDN TMEM14B TSLIG3A DERL1 GMEB2 CDK5RAP1 LRRFIP1 ADK KMT2E
RALBP1 NSD2 SLC25A4 SLC5A3 MRPL1 CUTALP PDXDC1 SLC43A3 P3H1 SMC5 BBX TWF2 RPL18 PCYOX1 SMIM7 DSC2 DDX1 CANT1 RPL32 ERP44 CDCA8 TMF1 HNRNPUL1 HNRNPH1 REPS1
SNAP29 RHAG SND1 B4GALT1 RIOK1 GNB4 DDX3X SORT1 PLEC FBXW11 SMAD4 UBQLN4 TP53INP1 KLHL20 IVNS1ABP NARS1 RRAGC ATG13 DCUN1D1 PDE4DIP DKC1 CKB H6PD VTRNA1-2 FBL
MIB1 PTBP1 SRSF4 MRPS25 DDI2 OTULIN NOC2L CELF1 HIF1A-AS3 CTBP2 CNOT6 G3BP1 CCNG1 KXD1 SMC4 NDUFS2 ARHGAP25 VDAC2 TSC2 OXSR1 PSMD3 OXA1L LLGL2 GALE RPL13
PSMD14 ADAM9 SLC30A9 SUPV3L1 GTPBP4 ARHGAP18 NNT DUSP11 ITGA2B TENM1 ITPRID2 UFC1 PEX6 HIVEP1 CKS2 CDC20 CTNND1 ATP11C ABCA7 NME1 C15orf40 PAPSS1 RNF187 RANBP1 EIF4A2
NRDC PRPF19 CA8 IQSEC1 PTP4A2 SIRT7 CLK3 EXOSC3 UBR5 MAP3K20 GALNT7 ARID4B SMCR8 SMARCA4 MAP4 SYMPK FNBP4 NASP TRANK1 PDPK1 EXOC2 NDFIP1 FBXO46 COPA VCP
SAMD8 COPS6 STT3B C22orf39 GABRG3 LEPROTL1 SNAPC3 GPR107 DLD ATPAF1 OR51B5 KRT18 LEO1 CCDC77 TMEM164 RNF157 CLIC1 AKAP1 DYM ERCC4 ANKRD9 TBL1XR1 NAXE ATP5MC2 SARNP
SF3B3 CD53 NPC1 LDHAP4 UBE2CP5 TXNRD2 RPL18P11 ARHGAP35 SAE1 USP24 ADH5 RPL27A DSTN CMSS1 SAP30BP HOOK2 AKIRIN2 SLC2A3 MPV17 ASCC1 MIRLET7BHG ARCN1 HSPA8 UQCRH SMG7
MAPK9 FBXO44 MEA1 SOD1 ZFAND1 ATL3 LETM1 TXNDC12 UBE2Q1 ATP5F1A DHX8 EIF2AK1 SPAG9 BAZ2A JADE1 TMX2 NOP53 SETD5 MRPL43 GALNT2 SP1 CSNK2A1 FAM168A EIF2D MIR6797
DDX20 WDR5 TESMIN COL15A1 CHMP2A SS18 IQGAP1 MARCHF7 BTF3 PDIA6 MRPL41 DDX50 EXO1 WDR36 INTS8 SPRY2 STT3A TMEM135 PTPN23 STAT5A SKIC2 ZFPM1 METAP2 RCSD1 PSMB5
MORF4L1 CPNE1 SCFD1 RAB3GAP1 HIBADH UBR2 SPTA1 EIF3E RPL30P14 TAPBP LATS1 NEK6 LPCAT1 ADAMTSL4 SURF4 ABL1 CEP57 COPZ1 LPCAT2 LEMD3 AAMP RPS25 DDB1 ELAPOR2 CLINT1
SSBP1 UBQLN1 CDK2AP2 DHX9 APOBR EFHD2 ARPC4-TTLL3 VPS13D SNRNP70 GOLM2 PCGF3-AS1 SART3 RPS10 MEIOB ZBTB5 PMM2 GNPAT PSMD4 RO60 SF3A3 NBR1 NDC1 MARF1 RBM14 PIEZO1
LINC00324 SCCPDH HPS1 FDFT1 DECR2 NDUFA10 SLMAP DPM1 CDC27 RING1 STAU1 SKP1 DDOST TBCD RNF7 DNMT3A DENND4C FAM209A TKFC TNFAIP3 AKAP19 UBTF TMPPE NOSTRIN STRIP1
DDX42 FZD4 SLC16A1 MTX2 EIF2S3B NCK2 ASAH1 AGPAT5 CAPZA1 CD2AP LRRCC1 GNAI3 DHRS3 KMT2B ETFA NSL1 VMA21 YKT6 ZNF618 NSD3 CEP20 CDC42 LINC02977 NKAPP1 MEAF6
GGH PRKAR2B KRT19 SDHAF1 RPL13A TXNRD1 PAIP2 OSTC VPS29 IDS PRKRA PRPF6 ACTB RBBP4 SEPTIN8 MZT1 C5orf24 NCOR1 TMEM256-PLSCR3 INTS10 PROS1 SACK1A INPP5A ZNF317 USP33
UBE4A CYFIP1 ANAPC16 TRIP10 SPAG5 VAT1 SYNGR2 CAPRIN1 COPS3 TERF2IP ESD LYPLAL1 LSG1 DIAPH1 CTSZ OXCT1 HBG1 NUP205 PYCR2 NANS TAOK2 PSMA2 TSR1 PNMA8A ATP5ME
MIR98 ERLEC1 ELMOD2 WDR11 SNU13 KBTBD6 HMGN4 MIR663AHG PJA2 ADAT2 DNAJC21 DNPH1 KARS1 LARS1 UBIAD1 WDR1 DDHD2 ATP5PB CDCA5 KCNJ15 ZC3HAV1 HK1 LAMB2 ESPL1 SLC38A1
MIR652 KCNH2 CUTA TCF25 EED PER1 ZMYM4 DHPS EEFSEC ACTR2 RNF103-CHMP3 PLEKHM2 CERS2 POLDIP3 SLC25A21 NDUFS6 H4C2 MZT2B PHC2 RN7SL2 LDHA ITPKA AZI2 EIF3D BCL2L1
EMP2 KMT2C RNF214 FAM184A PACSIN2 AK2 FEM1B KLHDC3 USP9X SLC31A1 ZNF792 TNFRSF10A-DT TASOR NIPSNAP1 CDC45 RPL4 ZMYM3 ALDH1A1 SF3B1 EXOC4 SCAND1 SNRPB MKLN1 LINC01287 PPP2R5C
LRBA CHD8 NEDD4 GTF3C3 ARHGAP19 TOP2B UBE3C AAK1 PHLDB1 RAB2A CNOT12 HIKESHI UTP18 HECTD4 RPL37 ZNF609 PPWD1 DHCR7 GDE1 MCM2 GGCT METTL5 CORO1C TUFM BACH1
SETX HOXC4 OSBPL9 SF3A1 KLHDC10 KMT2D MITD1 CDV3 PTPN11 NRBP1 UTP6 MYB SMS PLP2 TMEM115 SLC25A36 PCMT1 YBX1 CEP350 AUP1 SNX14 HACL1 PPIE RAB35 SNRPE
KLHL8 ZNF746 ASH2L PROSER1 ARID3B PPT2-EGFL8 PRKAR2A CAPZB ZFAND3 UNC13D ZMYM2 NADSYN1 RRM1 RFESD PCIF1 RPL7A PPOX RCC1L AGL C8orf33 PSMB4 MCM3AP AIRIM HCG11 EDC4
NBAS DR1 RABGAP1L AGAP1 SNRPF RUSC1 WSB2 MIR663B HSPH1 ILF2 KLHL11 FAM168B CMTM3 WDR54 PTP4A1 RAB5IF SUPT5H TKT PPP1CB MLLT6 PCNA TRIM28 CNN2 SLC39A1 FMC1-LUC7L2
DHRS7 MRPS10 RC3H2 CHP1 GRB10 SLC4A2 LTAP1 OAZ1 ARHGAP6 RNPS1 FBXO45 PRPF31 LHFPL2 BRAF RACGAP1 PSMA3 TMEM101 EEA1 LMNA ZNF148 RANBP2 CUTC CMPK1 TTBK2 MYLIP
NDUFB10 WDR13 BCAP29 NCBP2 TM9SF2 TAGLN2 AP3M2 TOR4A ZFAND6 ANAPC5 BAZ1B RPS27AP11 XRRA1 SLC20A1 ORC2 EIF1 CYP51A1 USF1 RCC2 MIR3620 CCSAP GSTP1 EHBP1L1 ZHX1-C8orf76 YIPF5
NDUFAF7 ECH1 TNXB FBXO11 CRTAP SZRD1 RPL10 ICAM3 ZC3H7B COTL1 HNRNPA2B1 TFDP2 RBSN MYO1D TMEM38B NDUFA6 ANKRD30BL GMPR2 DOCK11 ZNF598 AK4 HPRT1 TRIM56 BIVM-ERCC5 TXN
TARS1 TNIP1 DOK1 FBXW2 MAGEF1 KIF22 ARID2 RAB11FIP1 MTCL2 TTF2 ZFR PNP AP3S1 PTK2 LONP2 SMYD3 RASSF10-DT C11orf98 VPS25 ORC4 RAB1A ZFP62 PPP2R5D DTD1 HNRNPUL2-BSCL2
PRRC2B RTF2 RPL36A-HNRNPH2 THAP12 GSS HCFC1 ADD2 RBMX ENTREP3 RLF LDLR PAQR3 SP6 WIPI1 ERO1A ERCC5 GBA2 TGOLN2 PHF21A IDI1 SPTLC2 CENPN LRCH3 ADCY3 USO1
SCML2 TWSG1 OARD1 RELA WASF2 AFG3L2 SPN GLO1 ERN1 LINC00240 SH3BP2 NOMO2 PPP6R3 FNBP1 REV1 YWHAG SEMA7A MAD2L2 FN1 TAF15 ITGB1 FBRSL1 HDLBP DCTN2 CYRIB
PTP4A3 SERPINB1 LZTS2 MATR3 TFDP1 ZNF808 PICALM UTP3 MID1IP1 ZNF146 ERLIN2 IDH3B SEMA4C RBM25 UQCRB NME1-NME2 NAA20 PPIL2 NDUFB8 MED23 HNRNPF MAZ RPS13P2 SLC35C1 RPS24
MBD3 RBM14-RBM4 CFH MIRLET7B USP7 CALM2 ZNF770 GLB1 MAP4K3 MTHFD1 AP1G1 ANTXR2 OS9 PFDN4 NDUFC2 PEX1 HIC2 FAF1 CCDC14 UBXN11 SFI1 COPG1 DUS4L-BCAP29 ADAM10 MCL1
DCAF6 GFPT1 TMEM39A CFL1 ZNF428 RPL22 SKIC3 KCNN4 C1QBP HBP1 POLR2G SRI PPM1G SNX1 MCM7 DHX38 CCNB1 CPSF1 PIN1 PARN SBNO1 MTHFR MRFAP1 INPP5B MYL12B
GTPBP2 INIP CBLL1 RSL24D1 LSM4 MYO9B UBE2D2 MBOAT2 EEF1A1P30 NLK SNHG6 MYDGF ADAR DNAJC7 UBA1 SNRNP25 JAK2 GATAD2B NEIL3 SEC24C HSPA9 PEBP1 KMT2A ZKSCAN1 CTNNA1
GOSR2 CEPT1 POLE4 RPL39L ATP6V0B MLF2 LSM14A MRPL28 PTGFRN ANKRD27 ARHGAP19-SLIT1 CXorf38 VKORC1L1 ACTR3 STARD10 RNF40 ATXN7L3B PHF6 WIPF2 MMADHC NME4 CWC22 YME1L1 KHDC4 DCPH1
SCYL2 ELP2 AP3M1 SRSF9 RPL30 HINT1 USP8 AVL9 C1GALT1 THAP7 RTCB WDR45B SEC61G NUP98 TRMT112 F11-AS1 CHD9 LIMD1-AS1 EDEM1 NDC80 RMND5B AP2M1 TPP1 LINC03009 CMIP
RN7SKP117 MED15 RPS23 ZBTB44 NUCKS1 DAZAP2 RNF10 SBNO2 PYGO2 AZIN1 TMBIM6 EMC6 NCAPG2 USP1 DCAF15 CHCHD1 LMBRD1 CYC1 HES6 PCNT RAB6B CNNM3 PTDSS2 DGCR6L ACACA
SNRPB2 SLC39A7 PHB1 GNL2 ABCC4 LARP4B PKM TALDO1 RPS27 LINC01169 TP53BP1 ANGPT1 ITGA1 RABL6 ZWINT RTCA ZNF511 POGZ ATP6V0A1 MTOR OR1F1 BIRC2 NUS1 ALKBH5 C14orf93
FECH SRGN NORAD PFDN1 PTDSS1 RNASE11 PPM1A BTK ADNP AIMP1 SEPTIN2 STAR THAP4 LAS1L ITGAV DYNC1LI2 DRC4 PSAP H2AZ1 PSMA4 SMCHD1 GARS1 ANO10 SUPT3H TRRAP
IKBKB MAPDA PAK2 HEPH WDTC1 SEPTIN6 MRPL14 MTHFD2 LRP10 BMP1 ZNF592 FKBP4 UBN1 ABCB10 TYMS ZBTB14 RNF114 ANGEL2 IER5 ATL2 LDHB TNRC6B SERPINB6 OPN3 MYL12A
DLK1 CD320 SAMD1 CCNF CEP250 NECAP2 H2AC13 SET NUDC SAT1 SEM1 PRPF40A ZNF410 PSMA6 NRAS SIRT2 DGAT1 MIR615 RBM10 KLHL5 POGLUT3 HELLS ARL6IP5 MIF PELO
SUCO MAP4K4 RAB28 CEP192 DNM2 YWHAB FAM13A HUWE1 ACTL6A ST3GAL2 PSMF1 SNUPN CLIC4 GNA13 CLCC1 NUP188 TLK2 RRP1 PLEKHJ1 QNG1 CCT7 AGPS RPL15 ELP3 RPS16
SLC25A46 PPM1F SCAMP1 YDJC FSCN1 PPIG EMC7 PPP1R3E SLC6A6 RAB1B RABGGTB RPL17 NPM1 MGA CIP2A UGGT1 PHF20 RAD54L2 PLA2G12A SUGP2 SUMF2 TFE3 MTCH2 ADSS2 RHOXF1
ARFGAP3 CHMP3 MRPL40 BATF2 SMC6 PFKFB2 RYBP CDK16 NOC4L PYURF TOP1MT MOCOS GNAI2 MED13L CTSA PSAT1 POT1 TOMM70 ANKRD11 TSN PPP1R16A VBP1 NUDT21 AIF1 PAPOLA
ARPC3 CD58 PARS2 SNRNP200 ACAA1 SOCS7 NUP107 TMEM94 RNF44 UBE2M KCTD3 CLPB MRPL38 APOE CCND2 SRP72 MGAT4B MRPL2 POLR2H C9orf85P2 SSNA1 NONO NDRG1 PPP1R12A MDH1
PDLIM5 MAP2K5 LASP1 SLC71A1 TFAM NDST1 PLK1 STAMBP TUBA1B DLAT ZNF320 TMED3 SETD2 DYNLL2 CSNK1G3 AASDHPPT GOLPH3 NDUFS5 HAT1 RPL23 NOP58 DIP2B XPO1 ITPKC BCLAF1
TTC19 TBC1D7 FTL TMEM98 GNB2 DUS1L ZYG11B NUP43 NUCB2 TMEM167A ZBED6 EFTUD2 WDR12 SEPHS2 CPNE2 SLC25A38 GLA ARFIP2 AIM2 MTFR1L DYNC1H1 PPP1R9B EEF2 DNAJC4 FURIN
PDCD2 CPSF3 BPNT1 MYL6 ABCC1 RPL11 LRIF1 SLC25A25 IGF2R ATP13A3 UCK2 UQCRFS1 PRCP NCSTN PPIH ZNF511-PRAP1 NCKIPSD SENP2 HNRNPC LSS TGFBR3 SEC61A1 TRA2A TXNL1 LHX6
NCKAP5L TLE5 GATC RPS6KA1 IDH1 NEU1 PLCD1 SRPRA PUF60 HECTD1 TMEM50B MFN2 FH MFSD2B DGCR2 CSNK1G2 TAF12 RSAD1 GS1-600G8.3 NOM1 FXR1 ZSCAN9 PLIN3 PRKCB CLIP1
DDX6 FRYL FYTTD1 PSMD1 CDYL USP15 TTC1 INSIG1 PIM1 HSP90AA1 OPA1 RESF1 TUT7 SEC63 KCTD20 ZC3H7A EWSR1 ESYT2 MDM4 SENP3-EIF4A1 INTS11 DMXL1 PTP4A2P1 CHML CYREN
ZFC3H1 SAMSN1 CBX8 PSMD8 ELP5 TSPYL1 CD151 INTS14 TRIP12 PNCK PSENEN PUS1 ATF1 COA1 PRC1 PML AP1G2 RBM27 HK2 INO80D HEXB GAB2 PGAP2 DDX39A FOXK2
RBBP6 RFWD3 NAPG G3BP2 TRAPPC2L SQLE SIK2 CD46 IGF2BP1 LNPEP HM13 KIF2A DLEU1 PARP1 CSDE1 RUVBL2 XBP1 DHX15 ZNF74 MCFD2 IREB2 RBBP7 LRRC59 BST2 FOXK1
PIH1D1 THRAP3 NUFIP2 ZNF326 CHD4 STMP1 HMBS FEN1 PDCD2L PSPN ODC1 EEF1A1P24 NOL8 LETMD1 PNPT1 USP6NL DAPK3 TIMM17A DCAF7 CCDC127 STXBP5 PFN1 MSH6 FUS MYH9
TJP1 TATDN3 ATP11B MAGOH UQCC3 CRPPA PRDX3 BIRC6 MAN2A2 RICTOR ATP5PO LPGAT1 KAT7 PPIB PSMB1 EIF4H KIF1B LYN HSPA5 AP3B1 VAPB RAB11FIP4 TADA3 HNRNPH2 HERC4
SDHA HBE1 HLTF PSMC5 MMS19 AGFG1 SELENOH MSH5 GM2A ZNF672 ZBED5 CLSTN1 HMGCR ZFPL1 TMEM256 PPIF TIMM17B VCL EIF4G2 CASP10 ZNF24 UBE2D3 AHCY RNASEH2B TPST2
KHSRP BRCA2 ATP5PD TPI1 MIR3936HG SIAH2 SYPL1 MIF4GD FRRS1 RAB12 SNHG8 RBM33 AKNAD1 RINT1 H2AC20 USP32 TPR RPL35A PHYKPL NUB1 GRAP2 PANK2 UBXN7 TMEM50A TUBB
SHPK WSB1 IRF2BP2 MXD1 ACSM3 CDK4 CDK5RAP3 HAUS4 CHD1-DT SARS1 C3 GABPB1 RPS4X WDR82 CLPTM1L MIER3 BHLHE40 TAP2 USP20 CREB3L2 FAM162A ATP5F1B CCNY HBG2 ADGRB3
RAN FAM91A1 CRKL ABCB6 ARNT DHX33 PVT1 ASNS KIAA0040 VPS54 MANBA MAPKAPK2 TEX10 BLVRB GOLIM4 VTI1B ILF3 MAN2B1 GPI UBA2 CCNI STAT5B SYAP1 F11R LRPPRC
RPL36 SIRAL2 PSME3 OCIAD1 PLEKHB2 CHPT1 FADS1 LRRC61 MBNL1 UCHL5 ACTR6 LINC00958 RRM2 GNPNAT1 ECI2 LINC02864 EIF1AX TXNIP NUP210 GYPE PPP1R15B COLGALT1 DNTTIP2 PSRC1 UQCRQ
PTBP3 EIF4B RAB5B AUH PRMT5 WDR18 NDUFV1 NDUFB7 BLOC1S5 DNAJC11 STARD7 RPL27 HADHA SEC31A SUSD6 STUB1 DIDO1 ASPH SYS1-DBNDD2 LSM8 RTN3 SF1 H2AX PDIA3 FAM120A
PHF10 TIMELESS RCOR3 NCK1 FAM117A TUT1 RBM3 TNKS2 ECT2 MLH1 FAHD1 POLR1H RPL8 DCUN1D4 MRPS6 EMC3 MAPKAP1 MOB1A ARL5A RPL17-C18orf32 PRPF4 BRD2 TRPM4 LYRM4 RPS18
CTCFL ACAT1 SNX17 MAGED2 FBXO5 TBC1D10B ALDOC POLA1 STOM ATP5F1D PRKAR1B PPM1K DNAJB6 RPL35 MINDY2 GLG1 GORASP2 HSBP1 CAPG MACC1 PTPN12 ZCCHC7 IRF2BPL TRMT2A TRIM44
PCBP1 BCL2L13 SNF8 ZNF445 DENND4B MORC3 RPA2 FANCG OSBP PPP6C DECR1 SPG11 NCBP2AS2 TMEM165 CPSF6 FBXO22 CRCP PRDM2 MAGEB2 ANXA2 NOP16 LAPTM4B STRAP GPAT4 HERC2
SLC48A1 SEC11A NAT10 PCYT1A VEGFA LINC01088 ZNF496 PPP1CA PRKCA FADS2 YTHDF3 MARCHF3 PPP4R3B TIMMDC1 PDPR TOP2A CHMP5 FLNC QSOX2 E2F2 HEXA ST13 IFITM2 POP4 ACVR2B
RIOK3 PTEN LNPK ME1 PAFAH1B2 CNOT8 ALG2 CHD1L SRPK2 PSMD13 HIPK1 EPB41L4A-AS1 UBE4B ANLN RPSA RMI2 RCOR1 PSMB6 CNPY3 ZNF7 MIR19B1 COX7A2 RDH11 NSUN5 OSBPL8
PHIP SLC26A5 IPO5 IDH2 MAGEB1 CCDC43 EIF3I TENT2 TMEM87A HCLS1 MAPK6 RBM6 PIGY MACO1 RCC1 FOSL1 HNRNPM KTN1 LINC01090 CDC42BPA SAMM50 RSKR AIFM1 TMEM18 SLC39A4
CHCHD3 RPL37A COPS4 PUSL1 AKAP11 PRRC2A MAGEA3 PIN4 IPO7 CPNE3 NCOA4 ATP2A2 PRMT3 IKZF1 STAG2 CNIH4 PNRC2 NDUFA9 LBR GMPS SQSTM1 BTBD1 PES1 MYO1C Y_RNA
THADA ASPM PSMB2 HMBOX1 HACD3 NCAM2 CLPP EFCAB14 SMG6 CCT6A NUF2 BBS4 DNAJC3 CCDC71L LINC00200 XPC ZYG11A TAL1 CLASP1 PMPCB SPC24 ADIPOR2 STIL SLC25A1 RAPGEF2
NOB1 HSDL1 PRKCI UQCRC1 FHL2 PIGP FAM78A DCTN5 PGPEP1 KAT6A CTSD KMT5B SLC25A5 TAF1 GNL3 PUM2 AFDN AARS1 RPL7L1 RNVU1-27 MAN1A1 IP6K1 PDE12 AKT2 MYL4
GAN PRAME GSE1 CISH XPO5 EIF2S3 SGTA PDK1 PLRG1 REXO2 RPL36A P4HB TRPV1 FERMT3 CCNG2 AFAP1-AS1 GATA2 SLC2A4RG LINC00923 CENPB TRIM27 USP48 MRPL30 SNHG7 PAXIP1
DCTN4 EIF3G BAG6 AAGAB SMARCC2 HIPK2 MARK2 RBM39 ESYT1 CHRNB4 SLC45A4 PI4KA ZFP91 ZSWIM4 AP2S1 RPL36AL GON4L EIF4G1 CARS1 TOPBP1 TMPO RAD51D PIGS NUCLEOLIN RAB10
RBL2 ZNF451 MIMS2 COX7B CHD3 EIF4EBP2 STXBP2 ANXA1 HEIH XACT ACAT2 MTMR2 WDR44 CDC123 GALM UBE2J1 AKAP9 PRKAR1A EEF1G ANXA11 DAP3 NKTR RPS18P5 PRDX6 GCHFR
CORO2A WDHD1 ITGA5 GALNT5 CCDC47 MAX AK6 DESI2 GLOD4 GOLGA2 SCD AQR RPA1 NDUFS1 MOB1B BLTP2 SLC25A37 PLD5P1 JMJD1C OXNAD1 OSGIN2 FGF13 AGPAT3 TMCO1 GPSM2
CUL7 PRKD3 TMEM181 RPL38 ZNF577 RBM22 BMP2K PFKP IGBP1 FUBP3 HSPD1 VPS37A ITM2C EIF3B CPSF4 ADD3 UBE2Z SCAND3 MPHOSPH10 NGRN OSGEP EIF2AK4 LMAN1 MINK1 ATXN7L3
BSG NIPBL TMEM209 NAA35 PDIA5 SELENOT ECHS1 POFUT2 SLC20A2 DCTN1 PNPO SLC30A7 QPRT PFDN5 RPS10-NUDT3 RPF2 CLASP2 TRAP1 TVP23B ABHD5 ATP5MG ZNF510 CSTB EIF3F MLST8
NF1 KMT5A LINC00470 TAB2 ADD1 SEC23A AREL1 DERL3 FLNA VSIG10L LINC01234 PIM2 ZC3H18 KRT8 DOCK2 SESN3 SMAD5 APOOL ACAP2 FIS1 PSME3IP1 LIMD1 CHAF1A MRPS11 THUMPD3
RPS17 HSPG2 LINC02506 SEC14L1 RPN1 SGPL1 SUN1 IARS1 GLUL SLC35B2 PPP4R3A HYOU1 PSMC3 ZNF37A RHOBTB3 ACADVL SSRP1 SRSF10 CBL RELN HNRNPK KIF5B GSTO1 LMAN2 RHOC
NFIC DRG1 SEPHS1 PGD CHMP7 GATA1 ARHGEF6 PABPC4 ALDH1A2 WDR26 COPS2 CALU FAM32A CAD KPNA6 TIMM23 MIER1 SRSF6 PLEKHA7 SUPT6H SLC6A8 FBXO21 CDK1 RPS27A ARID1A
GATA2-AS1 CAMSAP1 NFATC3 STIM1 CCND3 CTNNBIP1 FAR1 RNU6ATAC RFK POLD1 PDCD4 CNOT6L PIR PREP PCTP BCAT1 NT5DC3 SSR3 GYPC DDX46 ARMC1 AURKB COX4I1 DCTD KDM3A
NFE2L1 NIF3L1 AFF4 KDM5C PSME2 ENOSF1 OTX1 ARF1 KDM1A RPL10A CYB561A3 API5 DHRS4L1 CDK13 HAGH COG5 PIKFYVE RPS5 KDM7A STRIP2 H19 EIF5A POFUT1 SCAF4 COPB2
SMG5 PAICS GPATCH3 GRSF1 UROD TXN2 LAMTOR1 MAPRE1 HDAC2 CANX SNHG16 SNORD24 HERC1 FTH1 CLNS1A CCT2 TAOK1 CALM3 GOLGA3 QARS1 EZR FAM53C BCL2L2-PABPN1 DCAF12 SON
RPLP0 RBFOX2 HSP90AB1 TMEM203 HNRNPA0 OGFOD1 SNRNP27 LINC02289 RPL13AP5 IGF2BP2 ZNF394 SMC2 SLC35A3 ALKBH2 ARPC4 OTUD3 RELT GTF2F1 OSBPL3 ADAMTS14 CSRP1 ARHGEF12 HSP90B1 KIF2C NOL7
CSNK2A2 UBAP2L MIRLET7IHG HNRNPDL ZNHIT3 ARAP1 SAFB SPOPL-DT SMC1A COA5 SENP7 VRK1 NAT9 GNAS CLEC3B RPL9 DHCR24 ATP5PF NEDD8-MDP1 ABCB7 PDHA1 CCDC26 RUBCN PSMA1 MAF1
DLG1 TCP1 NDUFB9 FOXN2 EIF5 TRIM33 LRP5 LARP1 PRKDC HNRNPA1 TRAF4 CHD2 MADD MAP2K4 VPS39 CDC34 MED28 IBTK WRAP73 WEE1 LONP1 NGDN MDK WTAP LRRC8B
HNRNPUL2 CIC RPLP2 UAP1 UBAC1 ATP6AP2 C12orf57 APIP KLHL36 PPP1CC TCERG1 YY1 PRMT2 NFX1 TMEM59 FLOT2 URM1 RHBDD1 P4HA1 MCM4 EXOC5 PKN1 ESS2 SERPINF1 THOC6
ZNF207 NEK7 JOSD1 NFKBIL1 CCDC51 MKI67 MAPK1 ZPR1 PPP3R1 TGIF2-RAB5IF H2AZ2 QRICH1 ABHD2 TMEM123 ETFB HNRNPH3 TUBGCP2 SRSF5 RPS3A CPOX HOXC5 KLHL24 LINC01694 GBE1 MCTS2
ANAPC7 LINC-PINT SEC62 LPCAT4 SRCAP ABHD3 AGBL5 ILRUN LBHD1 PSMA5 DNAJB9 UBR4 GLE1 HMGA1 NUMA1 RBM28 SGMS1 CLCN3 UBA6 KDM2B COPB1 USP34 KLHL2 RNF24 TOR1AIP2
USP19 PUM1 PUDP GMPR KHDRBS1 ERAP1 RTL10 MTMR4 TRIM25 TNPO2 STING1 MRPL37 UBA52 GLUD1 NUP214 ATXN2L LINC02932 NUDT3 RPL30P4 OGA AGRN KPNB1 CBX3 ATF3 IFITM3
DFFA CALM1 KDM5B FER WAC RAD23B LMNB2 SPIN1 TRPC4AP SERINC3 ARL15 EEF1A2 LIMS1 VPS4A PABPC1 NQO2 ANKRD13A UBL4A WNK1 SLC9D1 TRIM65 ACSL3 GALNT1 RPN2 STK17A
SF3B2 PHB2 NMNAT3 DSCC1 AKR1A1 EIF2B3 PRPF38A ANKRD17 HDAC1 CIZ1 NUP155 GABARAPL2 AURKAIP1 RPS13 WDR77 RPS6KB2 RPS9 ZDHHC17 NR2C2 MTDH ECPAS ATG7 ALDH18A1 RCL1 MRPS16
TNIK SUPT16H NEDD8 ATAD2 CEBPZOS ERGIC3 ENO2 MIR4721 RARS1 P2RX5-TAX1BP3 H3-3B ASMER1 CNOT1 VHL AP1M1 CPED1 CNIH1 CCDC97 LMTK2 KIF1C HAPSTR1 CNBP GRK2 NAP1L1 TNPO1
MZT2A EEF1D SLC35F5 DCUN1D5 ALDH2 DROSHA LAMB1 PCYT2 MSH2 H3C4 HLCS TARS2 H2AC11 RNA5SP67 PPP1R2 DDIT4 APAF1 SERBP1 MLXIP MIR142HG PKNOX1 MIRLET7A1HG MIRLET7I ERH CCNB2
ATF6 PAK4 RUNX1 RILPL2 EIF3H ASAP3 SRRM1 GBF1 IMPDH2 TOMM7 TM9SF3 BICD1 MYBL2 LINC00534 DEAF1 SNAP23 SLC1A4 IL20RB NGLY1 ATP5MC3 BCL2L2 YRDC PARK7 KBTBD2 RPS19
CSNK1D NOL9 SELENOF PSMB7 SLC1A5 COL18A1 POLR3K MDH2 MINDY1 LSM7 EIF3K NFATC2 CRTC2 ACO2 RAPGEF6 HMGN1 TGM2 CAPN2 RCN2 ZMYND19 SNHG17 MRPL42 CABIN1 INTS7 TRAPPC11
MTREX HADH CUL1 LSM5 COASY ESRRB NAA50 HADHB ENO1 RAP2C OSTF1 MPP1 UNK PTPDC1 TAF7 ICE1 HDGFL2 FBXW5 NDUFV2 DBNDD2 YES1 PKP4 PKN2 PRDX1 CCNA2
TENT4A RANBP9 CLHC1 SCHLAP1 UBE2G1 RAB14 SRSF1 GCLM GANAB KDM3B RPS17P16 TRA2B RDX RASSF5 SEC16A MARCHF6 PRIM1 NRIP1 RFC4 CTSL UNG GAB3 NEMP1 S100PBP POLR2A
MSH5-SAPCD1 USP22 IRAK1 LINC02476 TUBA1C DOCK9 PLOD1 ATF6B TPD52L1 COCH CENPO CCT5 GNPDA1 LCORL FLNB LCMT1 SNHG29 NDUFAF4 NDUFB5 PRKAB1 SLC40A1 SP100 SUSD1 RALGAPB H1-4
CLTC ARF3 PDAP1 CDK2 TMUB2 NDUFS3 CMTM6 DUSP12 RPS14 GPD1L ATP2C1 TIMCC TM9SF4 ARPC5L DCAF8 UBR3 MIRLET7F1 ARHGAP21 CPD FTH1P2 DHRS4L2 PIK3CB SLIRP MYADM EEIG2
KLF16 SLC7A6 VIM PSMD5 RPL28 PA2G4 STXBP1 SMC3 VAPA TLN1 UQCRC2 ABCD3 CCDC117 CUL3 R3HDM1 PGRMC2 MIR4435-2HG PCCB IARS2 RPS3 STK3 GATAD1 ALDOA TBC1D1 KCMF1
PRKAG1 ACSL1 HNRNPD COX7A2L NDFIP2 TES PRDX4 SLC39A9 CEP85L GSR CENPE RNF216 SFXN1 TOMM20 XIST TPM3 AGO1 EIF3M CCAR1 MIR3654 RNF138 GLRX5 PRRC2C RHEB DHX30
PTPRVP CNST CCDC8 APLP2 CHID1 ERMP1 GPKOW QSER1 PSMD2 PRR11 BROX TGFBR1 ATP1A1 CHD7 HDHD2 NSUN2 NLGN2 CUL4B TAF9 BTBD10 LRRFIP2 ANXA5 FIP1L1 VPS33B ERCC6
C11orf58 RAB27A GTF2A1 PSMD11 MIR142 KDM5A CCNDBP1 CWC25 PPT2 GPBP1L1 SUGP1 GRB2 EPB41 GART ZNF426 UBB ACADM ARPP19 NMU CEP85 HMGB2 BCR DNAJB11 U2AF2 PUM3
ELP6 TTL TAX1BP1 EMC2 RPL14 PRPF8 EEF1AKMT2 INTS9 FXYD5 UTP4 CBX5 CNOT2 FAM20B TMEM106B RPS27AP16 CLUH DMXL2 H2AC15 BTG1 MED21 HINT2 SLC47A1 DNAJC9 ACTR1B SRPK1
SHOC2 CSE1L RNMT SEPTIN5 TUBGCP3 ZNF460 ACTN4 PRELID1 YWHAH AGAP3 PEX19 PRRC1 DMAP1 POLD3 COX8A ACTR10 CCT8 SLC30A1 IST1 ERBIN TMEM214 ARRDC4 XRCC5 UGDH LINC01418
OLA1 GAPVD1 TPGS2 RB1 CAND1 ARFIP1 TMEM132D-AS1 PLSCR1 SMARCC1 HLA-E MYBBP1A SMIM15 C8orf76 CDC5L PPT1 CYB5A HMG20A FDPS DSCR8 BLMH TSLIG3B INTS3 EDC3 LUC7L2 ZNF512
TRAF2 TIMM22 CFAP20 NARF MSN RPAIN YWHAEP5 BLOC1S5-TXNDC5 SDHB LINC02616 MRPS18B SLC39A3 ZFP91-CNTF MDM2 ZNF623 TFG UBC PPA1 TTC27 TSG101 RXRB FASTKD4 FGFRL1 POLR2B METAP1
SUB1 YWHAZ RPS21 GSK3A AHNAK PBX2 PSME1 UBL5 SREBF1 SPCS3 SPTBN1 PHF19 SNRNP40 NPLOC4 MCMBP
